Organism: Homo sapiens
Source: Enrichr library Rummagene kinases
Set type: gene sets mined from supplementary tables of open-access papers
Resource: https://rummagene.com/

Genes (552):
ABLIM1, ACP5, ACSL6, ACTB, ACTN1, AFAP1, AFDN, AHI1, ALOX5, ALOX5AP, ALPK1, ANK1, ANK3, ANKRD26, ANTXR2, ANXA1, AP3M2, APAF1, APBA2, APC, AQP3, ARHGAP26, ARHGAP31, ARHGEF12, ARRDC3,
ATM, ATP8A1, ATXN1, B3GALT2, BACH2, BASP1, BATF, BATF3, BAZ2B, BCL2A1, BCL2L11, BHLHE40, BICDL1, BLTP1, BLTP3A, BMP2K, BMPR2, BRWD1, BRWD3, BTG2, CAMK1D, CAMSAP2, CAPRIN2, CASK, CCDC136,
CCDC141, CCDC50, CCDC88A, CCL20, CCL22, CCL5, CCND2, CCR2, CCR4, CCR5, CCR7, CCR8, CD22, CD247, CD27, CD40, CD40LG, CD68, CD69, CD70, CD74, CD79A, CD79B, CD80, CD83,
CD84, CDCA7L, CDK6, CDKN1A, CDKN2A, CDKN2B, CEACAM1, CEACAM5, CEACAM6, CEACAM7, CEMIP2, CEP128, CEP152, CEP192, CEP290, CEP295, CEP68, CERS6, CFAP44, CHD7, CHD9, CHDH, CIITA, COL18A1, CPAP,
CSF1, CSF2, CSF2RB, CSGALNACT1, CST7, CTLA4, CTSB, CTSL, CTSV, CTSW, CTTNBP2NL, CXCL5, CXCL6, CXCR5, CXCR6, CXXC5, CYSLTR1, DAAM1, DDIT4, DDX60, DENND11, DENND5B, DGKE, DGKH, DHCR24,
DMXL1, DNAJB1, DNASE1, DOP1A, DPEP2, DSTYK, DUSP1, DUSP2, DUSP4, DUSP6, EGR1, EGR2, EIF2AK2, EMP1, ENTPD1, EPHA4, EPHB6, ERC1, ERN1, F2R, F5, FAM13A, FAM184A, FAM8A1, FANCM,
FBXO32, FCMR, FCRL3, FCRL5, FER, FEZ1, FGL2, FKBP5, FOS, FOSL2, FOXP3, FRMD4A, FRMD4B, FRY, FTH1, FURIN, FUT7, FYCO1, GAB2, GAB4, GADD45A, GADD45B, GADD45G, GAN, GATA3,
GBP1, GBP2, GBP3, GBP5, GCNT1, GGA2, GIMAP4, GIMAP5, GIMAP7, GIMAP8, GLCCI1, GM2A, GNG7, GPR15, GPR155, GPR171, GPRASP1, GRK3, GZMA, GZMB, GZMH, GZMK, H1-10, H1-2, H1-3,
HBEGF, HDAC9, HDGFL3, HECTD4, HEG1, HERC1, HERC2, HIP1, HIPK2, HIVEP1, HIVEP3, HLA-DMA, HLA-DMB, HLA-DOA, HLA-DQA1, HLA-DQA2, HLA-DQB1, HLA-DQB2, HLA-DRA, HLA-DRB1, HLA-DRB3, HLA-DRB4, HLA-DRB5, HLF, HMGCS1,
HOPX, HPCAL4, HPGD, HS3ST3B1, HSP90B1, HSP90B2P, HSPA1B, HSPA5, HUWE1, HVCN1, ICAM1, ICOS, ID2, ID3, IER2, IER3, IFI30, IFI44, IFI44L, IFIT1, IFIT1B, IFIT2, IFIT3, IFNG, IGF1R,
IGFBP4, IGSF3, IKZF2, IL12RB2, IL13, IL17A, IL17F, IL17RB, IL18R1, IL1R1, IL1R2, IL2, IL2RA, IL4I1, IL5, IL6ST, IL7R, IL9, INPP5F, INSIG1, IPCEF1, IRAG2, IRF1, IRF4, IRF8,
IRS2, ISG15, ITGA4, ITGA6, ITM2C, ITPR1, ITPR2, JAKMIP2, JAML, JARID2, JMY, JUN, JUNB, KAT6B, KBTBD11, KDM5B, KDM7A, KIAA0232, KIAA0319L, KIF1B, KIF5C, KLF12, KLF2, KLF3, KLHL24,
KLHL42, KLRB1, KNTC1, LAG3, LAT2, LAYN, LEF1, LGALS1, LGALS3, LGMN, LIF, LMNA, LPAR6, LPP, LRRC32, LUZP1, LY9, LYN, LYST, MACF1, MAF, MAL, MAN1A1, MAST4, MATK,
MEOX1, MICAL2, MINDY2, MKRN1, MKRN4P, MPP7, MS4A1, MSC, MT1X, MT2A, MTR, MTSS1, MX1, MX2, MXI1, MYB, MYBL1, MYO9A, MZB1, NAMPT, NEDD9, NEFL, NELL2, NFKBIA, NFKBID,
NIBAN1, NIN, NKTR, NLRP1, NME1, NR4A1, NR4A2, NR4A3, NT5DC2, NTRK2, OAS1, OAS3, OASL, OBSCN, ODC1, OSBPL10, OSM, PABPC1, PABPC3, PARP14, PASK, PATJ, PCNT, PCNX2, PDE3B,
PDE4A, PDK1, PEAK1, PELI2, PFKFB3, PGAP1, PGGHG, PGPEP1, PHACTR2, PHLDA1, PIK3IP1, PIK3R1, PIM2, PKD2, PLAC8, PLCG2, PLCL1, PLEK, PLEKHG1, PMEPA1, POU2F1, PPFIBP1, PPP1R12B, PPP1R15A, PRDM1,
PRF1, PRKCE, PRKX, PRKY, PRR5L, PSG1, PSG3, PSG4, PSG6, PSG7, PSG8, PSG9, PTGER2, PTGER4, PTMS, PTP4A3, PTPN13, PTPN6, RAB11FIP1, RAB30, RAB31, RALGPS2, RAPGEF2, RASA3, RASGRP2,
RDH10, REL, REV3L, RFX3, RGS1, RGS16, RGS2, RNF19B, RNF213, RORC, RRBP1, RTKN2, S100A4, S1PR1, SACS, SAMD9L, SARAF, SAT1, SATB1, SCAI, SCRN1, SDC4, SEL1L3, SELL, SEMA7A,
SERPINB9, SESN3, SETBP1, SFMBT2, SGK1, SH3PXD2A, SLA, SLAMF7, SLC16A1, SLC16A10, SLC1A4, SLC4A10, SLC5A3, SLC7A5, SLFN5, SMC6, SMCHD1, SMIM14, SOCS2, SOD2, SORL1, SOS1, SPATS2L, SPIB, SPON1,
SPTBN1, SRGN, ST8SIA1, STAMBPL1, STARD9, STAT1, SVIL, SWAP70, SYNE1, SYNM, SYTL2, SYTL3, TAGAP, TANC2, TAOK1, TBC1D4, TBX21, TCF4, TCF7, TENT5C, TET2, TFRC, TGFBR2, TGFBR3, TIAM1,
TIGIT, TJP2, TNF, TNFAIP3, TNFRSF11A, TNFRSF13B, TNFRSF18, TNFRSF1B, TNFRSF4, TNFRSF8, TNFRSF9, TNFSF10, TNFSF14, TNFSF4, TNFSF8, TNIK, TNRC6B, TP53INP1, TRAF1, TRANK1, TRERF1, TRIB1, TRIB2, TRIO, TRPS1,
TSC1, TSC22D3, TTBK2, TTN, TXNIP, UBASH3B, UBE2J1, UBN2, USP49, UTRN, VAV3, VDR, VIM, VPS13D, VSIG1, WARS1, WDFY4, WHRN, WWC2, ZC3H6, ZEB2, ZFP36L2, ZNF318, ZNF407, ZNF445,
ZNF652, ZNF831

Gene list: PMC8759778-jci-132-150634-s171.xlsx-Table3 Seurat Variable genes-ABL2 ABL2
Study: PMC8759778
